# 2-(3-amino-3-carboxypropyl)histidine synthase activity

Organism: Drosophila melanogaster
Source: Gene Ontology annotations
Aspect: molecular function
Evidence codes: IEA electronic annotation; ISS sequence or structural similarity; NAS non-traceable author statement

Catalysis of the reaction S-adenosyl-L-methionine + L-histidine-[translation elongation factor 2] = S-methyl-5-thioadenosine + 2-[(3S)-3-amino-3-carboxypropyl]-L-histidine-[translation elongation factor 2].

Genes annotated directly (2):
- Dph1 (Diphthamide biosynthesis 1): enables, IEA; ISS
- Dph2 (Diphthamide biosynthesis 2): enables, IEA; ISS

Complexes and other annotated entities (1):
- 2-(3-amino-3-carboxypropyl)histidine synthase complex: enables, NAS PMID:30877278

Identifier: GO:0090560
Parent terms: is a transferase activity, transferring alkyl or aryl (other than methyl) groups
